Organism: Homo sapiens
Source: ChEA3 tissue library, heart
Content: genes co-expressed with the factor in samples of this tissue

Co-expressed genes (300):
LPIN2 USP22 SS18 GCN1 DHX8 RTL10 TRAF3 XXYLT1 EXOC7 ZNF497 DNAJC14 DDX31 ZBED4 INTS5 DDB1 TBL2 RBM15B FARP2 BBS1 RNF216P1 LRRC41 RPN1 GLG1 ACACA B3GALT6
GTF3C1 HMGXB3 OTUB2 RETREG3 C6orf120 PLXNA1 IFT140 RAB8A SNX32 MINPP1 ALG2 SMG6 SLC37A3 PCNX3 TBCC CLTC TP53RK ZNF425 VPS33B IP6K1 HDLBP TTC8 MTA2 AMBRA1 ZNF317
ABL1 GGCX ZNF783 TMEM181 COPG1 CYFIP1 WDR91 CLBA1 TRIM35 MEIS3P1 XPNPEP1 RTL6 YARS2 RETREG2 CARMIL1 PYCR3 TRIM27 RASA3 HPS6 TMEM184C HNRNPLL P3H4 ATP8B2 ZNF500 ASXL1
GEMIN4 CANT1 SFXN1 TRPC4AP VHL SLC71A1 TBC1D24 ZNF526 PPP4R1 NCS1 ADAM10 TNKS2 ANAPC5 TIMM10B ZNF516 FRMD8 SLC35D1 KHDC1 ZSCAN22 TGFBRAP1 STT3A DOCK7 SLC71A2 TP53BP1 ZKSCAN5
NT5C3B CDK13 ALDH18A1 SEC16A PLPP6 PIGO SKIC2 STARD3NL C1orf174 SEC24A PSMD5 DTD2 WASF3 RARS2 TBCCD1 SLC26A1 IQCE DDX20 DDX19A SEC31A COPB1 XYLT2 XRN2 ARMCX2 RBM23
ANXA6 SENP5 AKAP10 MPZL1 RPGRIP1L ASCC3 NIPA2 TM9SF1 ALG1 CEP164 TP53BP2 CYP51A1 POGLUT2 RIC8A MID2 PRRC1 MALT1 ZFYVE1 ANKRD16 RRP1B APBA2 TMEM183A PDCD11 SEC23IP BFAR
PMS2P3 ARFIP2 TRIM32 DNAAF2 DZIP1L FBXL12 LBHD1 SLC26A11 STK36 RNF4 UGGT1 ZSCAN25 RBBP9 SEC24C PANO1 MYO9B CHD8 TLCD3A NAIF1 ATP13A1 GPAT4 NFRKB NUP188 SOAT1 RNF216
UNC5B ZNF8-ERVK3-1 POP1 ZNF740 ZDHHC16 CYTH2 TSR1 CLP1 SURF4 SLC30A6 CNN3 ZNF837 TCP11L1 ZKSCAN4 DHX30 TBC1D16 C20orf144 AKR7A2 PTPN9 APPBP2 VPS16 SUDS3 AHCYL2 GMPPB TBC1D9B
SEC13 IFT57 ZNF746 DACT1 WDR43 FBXO33 FAF2 POGK TOR1A ACLY ZNF329 CITED2 FBXW9 KLHL9 TTC9C ZFYVE9 FBXO7 ARMCX5 DZIP1 GLB1L LARS2 PHRF1 RARS1 UCK2 CTDP1
QRICH2 SDAD1 FAM32A MAGED1 AP3B1 RPN2 CSTF1 MED26 POLR3C TPGS2 VCAN EXOSC6 RTCB ZNF616 E2F3 PRKCI KIF3B PIGG PHF23 LDAH SHROOM3 NSF SQLE YEATS2 MBD1
MOGS DOLK NUP98 CLSTN1 BLTP2 TUBGCP2 DCTN5 GAK PDCD2 POFUT3 IARS1 DHX40 CHIC2 CCDC24 RNF121 MTMR1 SLC9D1 ZBTB5 ORMDL1 CUL7 BUB3 ZSWIM3 TOMM34 GPR108 QSOX2
APTX PGM3 SMG9 FNDC3B MAP3K7 SLC22A23 ARL16 DCTD ADAM17 GTF2H3 USP32 FADS1 SPIN3 ACTR8 ZNF689 AP2A2 BSDC1 TULP3 SBF1 TCF12 DLG5 CNP TMEM243 VPS18 AP2A1

Transcription factor: ZNF324 (zinc finger protein 324)
